protein insertion into mitochondrial membrane
Mus musculus, Gene Ontology annotations

The process that results in the incorporation of a protein into a mitochondrial membrane.

Identifier: GO:0051204
Synonyms: integral mitochondrial membrane protein localization; integral mitochondrial membrane protein positioning; localization of protein in mitochondrial membrane; positioning of protein in mitochondrial membrane; protein insertion into mitochondrion membrane; protein-mitochondrial membrane insertion
Parent terms: is a mitochondrial membrane organization; is a protein insertion into membrane; is a establishment of localization in cell; is a establishment of protein localization to organelle; part of protein localization to mitochondrion
Child terms with annotated genes: protein insertion into mitochondrial inner membrane from matrix (5); protein insertion into mitochondrial outer membrane (8)
Aspect: biological process
Evidence codes: IEA electronic annotation; IMP mutant phenotype; ISO sequence orthology; ISS sequence or structural similarity

Genes annotated directly (6):
- Bax (BCL2-associated X protein): acts upstream of or within, IMP (part of apoptotic process) PMID:12952892
- Moap1 (modulator of apoptosis 1): involved in, IEA; ISO
- Cox18 (cytochrome c oxidase assembly protein 18): involved in, ISS; ISO
- Maip1 (matrix AAA peptidase interacting protein 1): involved in, ISS; IEA; ISO
- Tomm40 (translocase of outer mitochondrial membrane 40): involved in, ISO
- Tomm22 (translocase of outer mitochondrial membrane 22): involved in, ISO

Further genes annotated to more specific terms (11):
Bcs1l, Bid, Mtch1, Mtch2, Mtx1, Mtx2, Mtx3, Oxa1l, Samm50, Tmem126a, Tomm70a
